Organism: Homo sapiens
Source: Harmonizome dataset PFOCR Pathway Figure Associations 2024
Set type: pathway
Association: protein-pathway associations extracted from figures in published literature
Measurement: association by literature curation

Genes (10):
- TRAF6 (TNF receptor associated factor 6)
- TLR9 (toll like receptor 9)
- MYD88 (MYD88 innate immune signal transduction adaptor)
- TRAF5 (TNF receptor associated factor 5)
- TAB1 (TGF-beta activated kinase 1 (MAP3K7) binding protein 1)
- TRAF3 (TNF receptor associated factor 3)
- TLR4 (toll like receptor 4)
- TLR7 (toll like receptor 7)
- TRAF2 (TNF receptor associated factor 2)
- TLR8 (toll like receptor 8)

Gene list: PMC3090458__F3
BAFF and APRIL signaling pathways in B cells (Pathway Figure Optical Character Recognition, )
Study: PMC3090458
Link: https://pfocr.wikipathways.org/figures/PMC3090458__F3.html
